Organism: Homo sapiens
Source: Enrichr library Rummagene kinases
Set type: gene sets mined from supplementary tables of open-access papers
Resource: https://rummagene.com/

Genes (1125):
AADACL2 AADACL3 ABAT ABCB5 ABCC12 ABCC4 ABCD1 ABCD2 ABHD13 ABHD3 ABL2 ABO ACACA ACADL ACADSB ACOT4 ACOT7 ACOT8 ACOT9 ACOXL ACSF2 ACSM2A ACSM2B ACYP2 ADCK5
ADCY1 ADGRV1 ADHFE1 ADIPOQ ADIPOR1 AFAP1L2 AGER AGPAT2 AHCY AIFM3 AIRE AKAP8 AKAP8L AKR1B10 AKR1B15 AKR7A2 AKR7A3 AKR7L ALAS1 ALDH1L2 ALDH5A1 ALDOA ALG10 ALG10B ALG6
ALG9 ALK ALKBH2 ALS2 AMD1 AMPD3 AMT AMY1A AMY1B AMY1C AMY2A AMY2B ANG ANPEP AOC2 AOC3 APC APEX2 APOA1 APOB APOE APOF AQP7 AQP7B AQP7P3
ARMH4 ARSI ARSJ ASRGL1 ASXL3 ATAD3A ATAD3B ATAD3C ATP13A4 ATP1A4 ATP1B1 ATP23 ATP2A1 ATP4A ATP4B ATP5ME ATP5MG ATP5MGL ATP6AP1 ATP6V0C ATP6V1A ATP6V1B2 ATP6V1D ATP6V1E1 ATP6V1G1
ATP6V1G3 ATP6V1H ATP8B2 ATPAF1 ATR AVL9 AVPR1A B3GALNT1 B3GALT5 B3GNT5 B4GALT5 B4GALT7 BAK1 BCL10 BCL2 BCO1 BCR BDH1 BEST1 BHMT2 BIRC6 BLCAP BLOC1S1 BLVRA BMPR1A
BMPR1B BORCS7 BPNT2 BRCA1 BTD C5 CA11 CA14 CA6 CA7 CA9 CABLES2 CACNA1C CACNA1F CACNA2D2 CACNA2D4 CACNG1 CACNG6 CACNG8 CAD CADM3 CALM1 CALR CAMK1G CAMK2N1
CAMK2N2 CARD11 CASP3 CASS4 CAT CATSPERG CAV1 CBR4 CBS CBX4 CBX5 CCDC136 CCDC90B CCK CCNB1 CCNB2 CCNB3 CCND1 CCNE1 CCNH CCNK CCNL2 CCNO CCNT2 CCRL2
CCT7 CD22 CD24 CD28 CD3D CD40LG CD46 CD47 CD7 CD70 CD79B CD96 CDADC1 CDH11 CDH15 CDH16 CDH19 CDH22 CDH26 CDH5 CDIPT CDK12 CDK14 CDK20 CDK4
CDK5R1 CDK6 CDK8 CDKL1 CDKN2C CDON CDS2 CEACAM16 CEACAM19 CEACAM20 CEACAM21 CEP43 CEPT1 CERKL CERS1 CERS2 CHCHD3 CHCHD4 CHCHD7 CHD1 CHD4 CHEK1 CHI3L1 CHIA CHIT1
CHKA CHORDC1 CHP1 CHRNB3 CHST1 CHST13 CHST4 CHST5 CHST6 CHST9 CKMT1A CKMT1B CLDN14 CLDN16 CLDN2 CLDN23 CLDND2 CLEC4F CLEC4G CLK2 CLN8 CLP1 CLPX CLYBL CMTM4
CNDP2 CNGA4 CNIH3 CNTNAP4 COL25A1 COMT COMTD1 COQ3 COX6C COX7B2 COX8C CRAT CRK CRYM CRYZ CSF1R CSF2RA CSF2RB CSMD1 CSPG5 CTNNB1 CTNS CTPS2 CYP21A1P CYP21A2
CYP26C1 CYP2D6 CYP2D7 CYP2F1 CYP2F2P CYP2S1 CYP2W1 CYP46A1 CYP4B1 CYP4F22 CYP51A1 CYYR1 DAGLA DAO DCBLD1 DCHS1 DCLK2 DCTN1 DDAH1 DDR1 DDX28 DEGS2 DGAT1 DGKD DHDDS
DLG4 DLST DMAP1 DNAJC11 DNMT1 DNMT3B DOK7 DOLK DPEP2 DPYD DSC2 DSC3 DVL1 DVL1P1 EARS2 EBPL ECE1 ECEL1 ECHDC2 ECHDC3 ECI1 EDA EDAR EDEM1 EDF1
EFNB1 EGFR ELOVL7 ENDOG ENHO ENO3 ENPP1 ENPP6 ENPP7 EPHA1 EPHA2 EPHA3 EPHA5 EPHB3 ERBB2 EVC2 EXOSC10 EXT1 F11R FA2H FADS3 FAH FAM162A FASTKD1 FCER2
FCGR2A FCGR2B FCGR2C FCGRT FCMR FCRL6 FCSK FDXACB1 FES FGFR2 FGFR4 FGR FITM2 FKBP14 FLVCR1 FMO2 FN3K FPGS FRRS1 FTCD FTSJ3 FUCA2 FXYD4 FXYD6 FXYD6P3
FYN FZD10 FZD8 GABRB3 GAK GALNS GALNT14 GALNT17 GALNT4 GALNTL5 GAPDH GBA1 GBE1 GCK GCKR GCNT1 GDPD3 GGPS1 GGT1 GGT2P GGT3P GGT5 GGT6 GGT7 GGTLC1
GGTLC2 GGTLC3 GHITM GJB4 GK2 GLB1 GLB1L GLB1L2 GLB1L3 GLDC GLOD4 GLRA1 GLRX2 GLT1D1 GLT6D1 GLT8D1 GLUD1 GLUD2 GLYR1 GMFG GNG3 GNPAT GNPDA2 GOT2 GP9
GPC3 GPD1 GPD2 GPNMB GPR107 GPX6 GRHPR GRIA2 GRIN2B GRIN3A GRK4 GSK3A GSTA1 GSTA2 GSTA3 GSTA5 GSTK1 GSTO1 GTPBP3 GUCY1A1 GUCY1B1 GUCY2F GUK1 GXYLT2 H6PD
HACL1 HADH HAGH HAGHL HAT1 HCK HCRT HDAC3 HDAC6 HDDC2 HECTD2 HERC2 HHATL HIGD2A HIGD2B HLA-DOA HLA-DQA1 HLA-DQA2 HLA-DQB1 HLA-DQB2 HLCS HMOX1 HOGA1 HPDL HPSE
HPSE2 HS3ST3A1 HS6ST3 HSCB HSD11B1 HSD11B2 HSD17B13 HSD17B6 HSPB1 HUWE1 HYAL1 IBTK IDS IFI27 IFI27L1 IFI27L2 IFITM2 IFITM3 IFNAR1 IFNLR1 IGF2R IGFBP1 IGSF1 IGSF11 IHH
IK IL17RA IL17RE IL1R1 IL22RA1 IL23R IL2RA IL4R IMMT ING4 INMT INPP5E IP6K1 IPMK IQGAP1 IRAK4 ITGA2B ITGA4 ITGAE ITGAL ITGAX ITM2B ITPR2 JADE1 JPH3
JTB KAT6A KCNA10 KCNA4 KCND1 KCNE1 KCNE3 KCNJ1 KCNJ15 KCNJ8 KCNK16 KCNMB1 KCNN1 KCNN4 KCNQ3 KCNS3 KCTD13 KCTD15 KCTD16 KCTD18 KCTD19 KCTD21 KCTD9 KDM5A KDM5C
KDM6B KIR2DL1 KIR2DL2 KIR2DL3 KIR2DL4 KIR2DL5A KIR2DL5B KIR2DP1 KIR2DS1 KIR2DS2 KIR2DS3 KIR2DS4 KIR2DS5 KIR3DL1 KIR3DL2 KIR3DL3 KIR3DP1 KIR3DS1 KL KMO KMT2E KNCN KRAS KYAT1 L1CAM
L3MBTL2 LAIR1 LAIR2 LALBA LAT LATS2 LCTL LDLR LIMK2 LIPA LIPE LIPT1 LIPT2 LMBRD2 LMNA LMTK1 LPAR3 LPAR4 LPCAT1 LPGAT1 LPIN1 LPIN3 LRFN2 LRGUK LRIG3
LRRC4 LRRTM2 LTA LTA4H LTK LY6E LYG1 LYRM2 LYZL1 LYZL2 MAGI1 MAGT1 MAK MALT1 MAN1A1 MAN2B1 MANBA MANEAL MAP3K2 MAP3K20 MAP4K4 MAPK8 MAPK9 MAT1A MAVS
MBD5 MBL2 MBOAT7 MCAT MCL1 MCUR1 MEGF10 MEGF11 METTL17 METTL18 METTL2A METTL2B METTL3 METTL5 METTL6 MFRP MFSD11 MGLL MGST2 MICU2 MINPP1 MIX23 MKNK2 MLANA MLLT1
MMP17 MMUT MOB1B MOCS1 MOXD1 MPL MPV17L2 MRM1 MRPL28 MRPL30 MRPL42 MRPL54 MRPS30 MRPS35 MRRF MSH6 MSMO1 MTA1 MTA2 MTERF1 MTF2 MTFMT MTG2 MTHFD2 MTHFS
MTIF2 MTRF1 MTUS1 MTX1 MUC4 MUCL3 MUSK MUTYH MYLK4 MYO3A MYOF MYORG N4BP2 NAA35 NAA50 NAALADL2 NAGS NALCN NAT10 NAT8 NAT8B NAXE NCEH1 NCR3 NDUFA13
NDUFA2 NDUFAF1 NDUFAF4 NDUFB7 NDUFB8 NDUFB9 NDUFC2 NDUFC2-KCTD14 NDUFS2 NDUFS8 NDUFV2 NEDD4 NEK6 NEK7 NEK8 NETO1 NFS1 NGFR NHERF1 NINJ2 NIPSNAP3A NIPSNAP3B NLN NME1-NME2 NME2
NME2P1 NME5 NME7 NMNAT1 NMNAT3 NMRK1 NOMO1 NOMO2 NOMO3 NOS1 NOTCH2 NPC2 NPR1 NPR2 NPRL2 NRBP1 NRN1L NRSN2 NSUN2 NT5C2 NT5C3A NUDT13 NUDT15 NUDT17 NUDT18
NUP210L OCIAD1 OGG1 OGT OPA3 OR10A2 OR10A5 OR51F1 OR6C74 OR7E24 OXSM OXSR1 P2RX3 P2RX7 PACSIN2 PAFAH1B1 PAH PAICS PAQR5 PAQR8 PARP1 PARP14 PCBD1 PCDH1 PCDH17
PCDH18 PCDH9 PCYOX1 PCYT1B PDCD1LG2 PDE11A PDE1A PDE1C PDE4A PDE6A PDE8B PDHB PDP1 PDPN PFKFB2 PFKM PGAM1 PGAM4 PGD PGGHG PGLS PGLYRP1 PGM5 PHB2 PHF12
PHF19 PHF23 PHGDH PHRF1 PHYH PHYHIPL PHYKPL PI4K2B PI4KA PIGH PIGQ PIK3C2G PIK3CB PIK3R2 PIKFYVE PILRB PIM1 PIP4K2B PKDCC PKM PKN1 PLA1A PLA2G3 PLA2G4A PLCB3
PLCD3 PLCL1 PLCL2 PLCXD2 PLD1 PLK3 PLPPR5 PLXNB1 POC1B-GALNT4 POLR2E PON3 PPA1 PPCS PPM1E PPP1R1B PPP1R3A PPP2R1A PRDM10 PRDX1 PRDX2 PREB PRELID1 PRIMA1 PRKAB1 PRKAG1
PRKAR1B PRKCA PRKCH PRKDC PRKRA PRMT3 PRMT5 PRMT7 PRODH2 PRP4K PRPF31 PRPS1L1 PRRG1 PRRG2 PRRG4 PRSS21 PRTG PSEN2 PSMB2 PSMB6 PSTK PTPRC PTPRD PTPRH PTPRR
PTPRT PTPRZ1 PTS PTTG1IP PWWP2B PYCR3 QRSL1 QTRT1 RAB11A RAB11B RAB4B RAD50 RAD54L2 RAF1 RAPGEF1 RAPGEF4 RBP4 RFK RGCC RHBDD1 RIOX2 RMDN3 RMND1 RNF130 ROBO1
ROCK1 RPL10A RPL30 RPL5 RPS14 RPS6KA2 RPS6KB1 RPS6KC1 RTN4IP1 RTP2 RUNX1 RUVBL2 RYK RYR3 SACM1L SATL1 SBK3 SCN11A SCN2A SDC3 SDHA SDK2 SELL SFMBT2 SGF29
SHH SIRT6 SLC10A2 SLC10A6 SLC12A2 SLC12A3 SLC12A6 SLC12A8 SLC13A4 SLC15A3 SLC16A1 SLC16A14 SLC1A1 SLC22A3 SLC22A5 SLC25A12 SLC25A2 SLC25A21 SLC25A29 SLC25A44 SLC25A5 SLC25A51 SLC25A52 SLC26A9 SLC2A10
SLC2A13 SLC2A14 SLC2A3 SLC30A3 SLC30A4 SLC34A2 SLC35A2 SLC35A3 SLC35B4 SLC35E2A SLC35E2B SLC35F5 SLC36A1 SLC37A1 SLC38A5 SLC39A1 SLC39A10 SLC44A3 SLC4A2 SLC4A5 SLC4A8 SLC5A2 SLC66A1 SLC6A1 SLC6A12
SLC6A16 SLC6A20 SLC6A3 SLC7A1 SLC7A13 SLC7A3 SLC8A3 SLC9A1 SLC9A4 SLC9A5 SLC9A7 SLC9A9 SLCO1B1 SLCO1B3 SLCO1B7 SLCO4A1 SMAD4 SMNDC1 SMPD1 SMPDL3B SNX6 SOAT1 SOAT2 SOCS1 SOD1
SOD2 SPAM1 SPINT1 SPN SPPL2B SPRY4 SPTLC2 SRD5A2 SRD5A3 SRM SRPK1 SRPK3 ST3GAL1 ST6GALNAC5 ST8SIA6 STARD4 STEAP2 STK25 STK3 STK32B STK36 STK4 STYK1 SULT1B1 SULT6B1
SUV39H1 SV2A TACSTD2 TADA2A TAF5 TARS1 TARS3 TBCK TBK1 TCN2 TDG TDRD5 TECR TENM1 TET2 TFB1M TGFB3 TH THAP12 THBD THNSL2 TIMCC TIMM10 TJP2 TKFC
TLCD3A TLN1 TLR4 TLR7 TMEM11 TMEM223 TMEM47 TMPRSS11A TNFRSF10A TNFRSF10B TNFRSF10C TNFRSF10D TNFRSF11A TNFRSF18 TNFSF4 TNKS2 TNRC18 TOMM34 TPH2 TRAF4 TRMT2B TRMT61A TRPC7 TRPM1 TRPM2
TRPM5 TRPV3 TRPV4 TSPAN7 TSPAN8 TSPO TSSK4 TSSK6 TST TXK TXNDC15 UBA7 UBE2I UGDH UGGT2 UGT1A10 UGT1A7 UGT1A8 UGT1A9 UGT2A3 UGT2B10 UGT2B11 UGT2B15 UGT2B17 UGT2B28
UGT2B4 UGT2B7 ULK2 ULK3 UMOD UPB1 UPP1 UQCR10 VAMP7 VCAM1 VDAC1 VLDLR VPS4B VRK1 VRK3 VSIR WARS2 WHR1 WWTR1 XBP1 XYLT2 YPEL2 ZAP70 ZBED5 ZBTB17

Set: PMC8649869-EMMM-13-e14351-s008.xlsx-Depleted Barcodes In IR CR-Unnamed 37 INSR
Study: PMC8649869
